GeneRIF Biological Term Annotations
Organism: Homo sapiens
Source: Harmonizome
Statements describing functions of genes distilled from biomedical publications

CCR2, TNPO1 (trn1dependent)
AURKA, AURKB, AURKC (auroras)
CARM1, SOX2 (sox2mediated)
CTNNB1, RUNX2, SOX9, SPP1 (nonolf)
FGFR1, IRF6, TNF, TP63 (premolar)
HLA-A, KIR3DL1 (a2301)
COL1A1, LRP5, TRAPPC2 (sedl)
CFLAR, RIPK2 (clarp)
FCGR2A, NAGK (gnk)
CASP3, CASP8 (pfcebpd)
ACHE, PON1 (oxon)
CCND1, LINC00474 (cyd1)
CASP8, CFLAR (flipp43)
CRYAB, HSPB3, HSPB6, HSPB8, IL6, SNCA (shsps)
ABCA1, CANX, FURIN (gp160)
RAG1, RAG2 (postcleavage)
CCL11, PTPN6, SRC (ceases)
BMP7, BMPR2, SMAD1, SMAD5 (bmprs)
BRCA1, BRCA2 (gerrmline)
AQP4, CETP, NAT1 (wasnt)
ESR1, IGF1, JUN, SMARCA4, TFF1 (ps2tff1)
LIMK2, TP53 (limk2b)
BAZ1B, CYP19A1, PTHLH, TCF3, TGFB1 (eb1089)
MCM7, RAD17 (hmcm7)
ABCA1, PIK3C2A, PIK3C2B, PIK3CG (hdldependent)
CCL2, CCR2, CD40LG, PTGS2, VEGFA (cd40lstimulated)
FGD5, VEGFA (fgd5; FYVE, RhoGEF and PH domain containing 5.  (NCBI Entrez Gene Database, 152273))
PARVB, RSU1 (parvin)
STIM1, STIM2 (socmediated)
PITPNM1, PITPNM3 (rdgb)
